PCGF6 (polycomb group ring finger 6)
Homo sapiens, ChEA3 tissue library, lung

Content: genes co-expressed with the factor in samples of this tissue

Co-expressed genes (300):
MCM10, MELK, RFC5, NUP88, RAD51AP1, PRIM1, USP39, BUB1, BLM, DBF4, CIP2A, UBE2T, MSH2, ORC1, DDX20, RAD18, HJURP, PDSS1, CDCA2, SUV39H2, EXO1, FANCB, RAD54B, ERCC6L, SNRNP40,
NCAPH, DTL, ZC3HC1, CSE1L, RRM2, RNGTT, KPNA2, PSMD1, COPS3, C1QBP, WDHD1, PPIH, FBXO5, CHCHD3, CCT4, TRMT10C, NPM1, RFC3, HASPIN, SPDL1, FANCG, HNRNPC, LIN9, CDCA3, CDC45,
NCAPG2, CTPS1, GLMN, ZWINT, DENR, SACK1D, PUS7, GLRX3, PARPBP, GMPS, UHRF1, TRIM37, DNAJC9, CENPO, C2orf69, LDHB, POLR2D, RAD54L, CCDC138, SRPK1, LARS2, EXOSC3, NUF2, CDCA8, HSPA14,
CCNA2, BUB1B, TOE1, NOP2, KIFC1, NOL11, NUSAP1, UTP15, LRPPRC, TRAIP, KIF20B, NAE1, CKAP2L, DHX37, RPAP3, CKS1B, CLSPN, GAPDH, DDX27, RRP9, CENPN, IGF2BP3, NUP155, KIF18A, PDCD11,
MYBBP1A, RMND1, UTP18, PPAN, NOL10, DDX46, FANCA, PMS2, TROAP, RLIG1, CEP55, DEPDC1B, RFC2, TPX2, CDK1, AURKB, PPP1CA, PPAT, GBX2, WDR4, NPM3, CENPK, RBL1, CLTA, DLGAP5,
CCT2, SFXN1, INTS13, EZH2, HNRNPAB, KNL1, STRAP, MARS2, TIPIN, KIF15, COIL, MRPL19, SMC3, CDC25A, BCCIP, NCAPG, RACGAP1, CCDC137, E2F3, EXOSC9, DNAJC2, ZFR, MAGOHB, MYBL2, MNAT1,
AURKA, MSH6, DIAPH3, EXOSC10, CSTF3, PKMYT1, TTC4, WRAP53, POLR1B, CDC6, KIF23, GPR19, MRPS30, UTP14A, PWP1, INCENP, CLPB, NUP35, VRK1, MCM3, CDC20, NUP43, ELAC2, SASS6, GTPBP4,
TAF5, POLE2, WDCP, PRKDC, WDR76, XRCC5, ATXN7L2, TWNK, SSB, YEATS4, PSRC1, OIP5, POLR2B, AC005307.3, POLQ, EFTUD2, SLC25A13, UBE2C, TYMS, CDK8, DEPDC1, KIF22, RCC1, UBE2S, ARHGAP11A,
CKAP2, COQ2, CLNS1A, THUMPD2, MASTL, TICRR, SGO1, HELLS, NOLC1, DDIAS, HROB, POLA1, POC1A, MAD2L1, WDR3, DNAJC11, KIF2C, DNMT1, TUBG1, UFSP1, ALG8, TTK, DBF4B, IQGAP3, ORC5,
FLAD1, C5orf34, ZNF569, ATP23, ANLN, NEIL3, POC5, TBC1D31, ARHGEF39, RP11-22B23.1, PRPSAP2, VCP, GLO1, CDCA5, RRM1, ZW10, ATP5PB, TFB2M, COX11, DDX31, BRME1, DAP3, EEF1AKMT2, WDR62, TGS1,
ACYP1, RRP1B, PLK4, FOXL2, DCLRE1B, TTC27, CENPH, DDX12P, RPS6KB2, CALR3, ANP32E, EED, SNRPA, DAMA-236L13.20, VAX2, SLBP, CTNNBL1, GEMIN5, TOMM5, GTSE1, THOP1, SLC16A1, TEDC2, TSACC, PRPF40A,
C10orf88, SLC5A6, IGHMBP2, WDR70, SCML2, NEMP1, RP11-474G23.1, GSS, ASF1B, CCT3, XPO5, NCAPD3, CCDC59, EMG1, KIF4B, PSMD14, GFM1, CDK2, MAD2L2, GATA4, PLK1, H2BC13, SHCBP1, SPAG5, TTI1
